Carcinoma Of Male Breast
Homo sapiens, Harmonizome dataset DisGeNET Gene-Disease Associations

Link: https://www.disgenet.org/browser/0/1/0/C0238033
Set type: disease
Association: gene-disease associations curated from genetic association studies
Measurement: genetic association by data aggregation from genome-wide association and other genetic association studies

Genes (80):
PTEN, EIF5, CYP17A1, CGA, FGFR2, ZNF469, CCND1, TP53, DACH1, CHEK1, PIK3CG, PGR, TMSB4Y, CYP1B1, CD274, ESR1, MEN1, BCS1L, FOXM1, FANCL, GSTP1, CDKN1B, HOXD10, GGCT, EIF4E,
HSD17B1, CA12, MARCKS, TAFAZZIN, EGFR, PIK3CB, LYPD4, FANCM, SIX1, ATR, MIB1, VDR, CGB5, SULT1A1, ESR2, GATA3, CYP2D6, CGB8, MMP9, CA9, CHEK2, TOX3, PIK3CA, ATM, PRL,
TFF1, VEGFA, YAP1, BRCA2, THY1, NAT1, EMSY, PSEN2, AR, CGB3, RNF4, HFE, HIF1A, ERBB2, COX11, ANKRD30A, MKI67, IGF1, H2AX, PALB2, CYP19A1, PIK3CD, BRCA1, SMUG1, RAD51B,
CCN2, BRIP1, AXL, CD68, LMNA
